Organism: Drosophila melanogaster
Source: Gene Ontology annotations
Aspect: molecular function
Evidence codes: IBA biological aspect of ancestor; IEA electronic annotation; ISS sequence or structural similarity

Genes annotated directly (1):
- Mtpalpha (Mitochondrial trifunctional protein alpha subunit): enables, IEA; ISS; IBA

GO term: long-chain (3S)-3-hydroxyacyl-CoA dehydrogenase (NAD+) activity
Catalysis of the reaction: a long-chain (3S)-3-hydroxy fatty acyl-CoA + NAD+ = a long-chain 3-oxo-fatty acyl-CoA + H+ + NADH. A long-chain fatty acid has an aliphatic tail containing 13 to 22 carbons.
Identifier: GO:0016509
Parent terms: is a (3S)-3-hydroxyacyl-CoA dehydrogenase (NAD+) activity
